Organism: Homo sapiens
Source: Enrichr library Rare Diseases GeneRIF Gene Lists
Set type: genes associated with a disease
Resource: https://www.ncbi.nlm.nih.gov/gene/about-generif

Genes (20):
- ALK (ALK receptor tyrosine kinase)
- BRAF (B-Raf proto-oncogene, serine/threonine kinase)
- CD163 (CD163 molecule)
- CD207 (CD207 molecule)
- CD244 (CD244 molecule)
- CEBPA (CCAAT enhancer binding protein alpha)
- GNLY (granulysin)
- GZMB (granzyme B)
- IL16 (interleukin 16)
- ITGAL (integrin subunit alpha L)
- ITGAX (integrin subunit alpha X)
- MYO5A (myosin VA)
- NCR3 (natural cytotoxicity triggering receptor 3)
- PAX5 (paired box 5)
- PRF1 (perforin 1)
- RAB27A (RAB27A, member RAS oncogene family)
- RAB27B (RAB27B, member RAS oncogene family)
- SH2D1A (SH2 domain containing 1A)
- UNC13B (unc-13 homolog B)
- UNC13D (unc-13 homolog D)

Set: Histiocytosis Non-Langerhans-Cell
